# Malignant neoplasm of lateral floor of mouth

Organism: Homo sapiens
Source: DisGeNET, all sources
Class: Neoplastic Process

Score 0.1 to 0.3 (9):
- ADH1B (alcohol dehydrogenase 1B (class I), beta polypeptide)
- HLA-DQB1 (major histocompatibility complex, class II, DQ beta 1)
- LAMC3 (laminin subunit gamma 3)
- GPN1 (GPN-loop GTPase 1)
- CLPTM1L (CLPTM1 like)
- TRIM5 (tripartite motif containing 5)
- FAM227B (family with sequence similarity 227 member B)
- NR2F2-AS1 (NR2F2 antisense RNA 1)
- CDKN2B-AS1 (CDKN2B and CDKN2A antisense cis and trans regulatory RNA 1)

UMLS: C0496758
